Organism: Homo sapiens
Source: Human Reference Atlas ASCT+B tables
Organ: spleen
References: https://doi.org/10.1309/M95G-7DQ2-TLQL-7Q11

Protein markers (4):
- Vimentin+
- CD1a+/-
- S100+
- CD68+

Cell type: Interdigitating Dendritic Cells, spleen
Located in: Inner PALS
